Organism: Nakaseomyces glabratus CBS 138
Source: Gene Ontology annotations
Aspect: biological process
Evidence codes: IEA electronic annotation

Genes annotated directly (1):
- CAGL0G01925g: acts upstream of or within, IEA

GO term: phospholipid homeostasis
Any process involved in the maintenance of an internal steady state of phospholipid within an organism or cell.
Identifier: GO:0055091
Parent terms: is a lipid homeostasis
